Organism: Candida parapsilosis CDC317
Source: Gene Ontology annotations
Aspect: biological process
Evidence codes: IEA electronic annotation

Genes annotated directly: acts upstream of or within, IEA (4):
AFT2, CGA1, FRP1, FRP2

GO term: cellular response to iron ion starvation
Any process that results in a change in state or activity of a cell (in terms of movement, secretion, enzyme production, gene expression, etc.) as a result of deprivation of iron ions.
Identifier: GO:0010106
Parent terms: is a cellular response to starvation; part of intracellular iron ion homeostasis
